succinate transmembrane transporter activity
Pseudomonas aeruginosa PAO1, Gene Ontology annotations

Enables the transfer of succinate, the dianion of ethane dicarboxylic acid, from one side of a membrane to the other.

Identifier: GO:0015141
Parent terms: is a C4-dicarboxylate transmembrane transporter activity
Aspect: molecular function
Evidence codes: IBA biological aspect of ancestor

Genes annotated directly (2):
- dctA (C4-dicarboxylate transport protein): enables, IBA
- PA0119 (C4-dicarboxylate transporter DctA): enables, IBA
